Gene list: nephrotic
Species: Homo sapiens
Database: Harmonizome dataset GeneRIF Biological Term Annotations
Set type: biological term
Association: gene-biological term associations from literature-supported statements describing functions of genes
Measurement: association by literature curation

Genes (95):
TNF, IGHE, ABCB1, ACTN4, CETP, MYO1E, IL2RA, NR3C1, IL12B, MUC16, GLCCI1, CRB2, EXT1, CXCL8, NPPC, IL18, PTPRO, IL33R, MPO, NFRKB, CAT, IL1R1, ADIPOQ, GSTT1, HPSE,
SERPINF2, PLCE1, PLG, PCSK9, RELA, LEPR, NPHS2, TRPC6, A1BG, CUBN, BRAF, COQ8B, PON1, WT1, SCNN1G, MTHFR, DDN, ARHGDIA, APOE, GATA3, GSTM1, VASP, PSMB8, AHSG, GSS,
IL4, GUCA2B, AGTR1, SMARCAL1, LAMB2, CTNS, AGT, GSTP1, F3, IL1B, EMP2, CYP3A5, APOA4, H3C6, OPLAH, LEP, HPX, NPHS1, F5, KDR, UBC, COQ6, LCN2, APOA1, ANGPTL4,
KIRREL1, APOB, ABCA1, CMIP, CD247, CD2AP, ACE, MAF, TGFB1, TFPI, PSMD14, VEGFA, IL17A, F2R, MIF, CLU, CXCL16, ADA, CTLA4, NEIL1
